Abnormality of the dentition
Homo sapiens, DisGeNET, all sources

UMLS: C0262444
Class: Finding

Score 0.1 to 0.3 (140):
AGXT AHCY ALOX12B ALPL ATP1A3 ATRX BRAF CHD3 COL2A1 COL7A1 COL11A1 COL17A1 DDB2 DPH1 DUSP6 EFNB1 ERCC2 ERCC3 ERCC4 ERCC5 EXT1 EXT2 FGF8 FGFR1 FOXE3
FUCA1 GNRH1 GNRHR HBB IGF2 ANOS1 KISS1 KRT81 KRT83 KRT86 LBR LIFR LMNA MECP2 MEIS2 MGAT2 KMT2A MYH3 TONSL NGF NHS NTRK1 TNFRSF11B PITX2 DPF2
SMARCA2 SMARCA4 SMARCB1 SMARCC2 SMARCE1 SNRPB SON SOX4 SOX11 SULT2B1 TAC3 TACR3 MAP3K7 TERT TFAP2A TGM1 KDM6A XPA XPC YY1 ALMS1 KAT6A FGF23 KMT2D USP9X
NAA10 LAGE3 ARID1A TNFRSF11A FGF17 CTDP1 SNAP29 HS6ST1 PTDSS1 MFN2 ZMPSTE24 EBP RAI1 WDR4 GJB6 KCNQ1OT1 PRDM5 IFT38 KDM6B MAPK8IP3 SATB2 ADNP LEMD3 NSMF ABCA12
TPRKB PIGT TSPEAR-AS1 TSPEAR SOX18 PRMT7 GTPBP2 CHD7 OSGEP WDR11 NUP133 MCTP2 NUP107 ARID1B ALOXE3 PROK2 FKBP10 NXN POF1B PGAP1 ASXL3 SPRY4 ANTXR1 ZNF469 KISS1R
ZNF341 WDR73 SHANK3 TP53RK SDR9C7 CYP4F22 PROKR2 DSG4 ARID2 NALCN H19 KANSL1 NIPAL4 IFITM5 LIPN
